resistance to chemicals: normal (oligomycin)
Saccharomyces cerevisiae S288C, Saccharomyces Genome Database phenotype annotations

Parent terms: is a resistance to chemicals: normal

Genes whose perturbation gives this phenotype (32):
- HAL9 (Hal9p): null, systematic mutation set PMID:11943786
- YPR196W (putative maltose-responsive transcription factor): null, systematic mutation set PMID:11943786
- STB5 (Stb5p): null, systematic mutation set PMID:11943786
- RDS1 (Rds1p): null, systematic mutation set PMID:11943786
- URC2 (Urc2p): null, systematic mutation set PMID:11943786
- SEF1 (Sef1p): null, systematic mutation set PMID:11943786
- YLR278C (uncharacterized protein): null, systematic mutation set PMID:11943786
- RDS2 (gluconeogenesis transcription factor RDS2): null, systematic mutation set PMID:11943786
- YJL206C (uncharacterized protein): null, systematic mutation set PMID:11943786
- EDS1 (Eds1p): null, systematic mutation set PMID:11943786
- THI2 (Thi2p): null, systematic mutation set PMID:11943786
- GSM1 (Zn(II)2Cys6 transcription factor GSM1): null, systematic mutation set PMID:11943786
- YRM1 (Yrm1p): null, systematic mutation set PMID:11943786
- TBS1 (Tbs1p): null, systematic mutation set PMID:11943786
- PUL4 (Pul4p): null, systematic mutation set PMID:11943786
- UPC2 (Upc2p): null, systematic mutation set PMID:11943786
- STB4 (Stb4p): null, systematic mutation set PMID:11943786
- SIP4 (Sip4p): null, systematic mutation set PMID:11943786
- ASG1 (Asg1p): null, systematic mutation set PMID:11943786
- ARO80 (Aro80p): null, systematic mutation set PMID:11943786
- OAF3 (Oaf3p): null, systematic mutation set PMID:11943786
- YRR1 (Yrr1p): null, systematic mutation set PMID:11943786
- PDR8 (Pdr8p): null, systematic mutation set PMID:11943786
- YKL222C (uncharacterized protein): null, systematic mutation set PMID:11943786
- ZNF1 (DNA-binding domain containing protein): null, systematic mutation set PMID:11943786
- YLL054C (uncharacterized protein): null, systematic mutation set PMID:11943786
- TOG1 (Tog1p): null, systematic mutation set PMID:11943786
- ERT1 (Ert1p): null, systematic mutation set PMID:11943786
- WAR1 (War1p): null, systematic mutation set PMID:11943786
- RDS3 (U2 snRNP complex subunit RDS3): null, systematic mutation set PMID:11943786
- RDR1 (Rdr1p): null, systematic mutation set PMID:11943786
- ECM22 (Ecm22p): null, systematic mutation set PMID:11943786
